Disease: amyotrophic lateral sclerosis type 24
Species: Danio rerio
Database: Alliance of Genome Resources disease annotations
Description: An amyotrophic lateral sclerosis that is characterized by adult-onset loss of motor neurons and that has material basis in heterozygous mutation in the NEK1 gene on chromosome 4q33.
Identifier: DOID:0081378
Synonyms: ALS24; amyotrophic lateral sclerosis 24
Parent terms: is a autosomal dominant disease; is a amyotrophic lateral sclerosis
Evidence codes: IEA electronic annotation

Associated genes (2):
- nek1 (NIMA-related kinase 1): implicated via orthology, IEA based on NEK1 (Hsa), Nek1 (Mmu)
- nek8 (NIMA-related kinase 8): implicated via orthology, IEA based on niki (Dme)
